# nickel cation transmembrane transporter activity

Organism: Mus musculus
Source: Gene Ontology annotations
Aspect: molecular function
Evidence codes: IBA biological aspect of ancestor; IDA direct assay; ISO sequence orthology

Enables the transfer of nickel (Ni) cations from one side of a membrane to the other.

Genes annotated directly (2):
- Slc11a2 (solute carrier family 11 (proton-coupled divalent metal ion transporters), member 2): enables, IBA; ISO
- Mmgt2 (membrane magnesium transporter 2): enables, IDA PMID:18057121

Identifier: GO:0015099
Parent terms: is a transition metal ion transmembrane transporter activity
